Disease: autosomal dominant nonsyndromic deafness 80
Species: Danio rerio
Database: Alliance of Genome Resources disease annotations
Description: An autosomal dominant nonsyndromic deafness characterized by congenital deafness associated with absent or malformed cochleae and eighth cranial nerves that has material basis in heterozygous mutation in the GREB1L gene on chromosome 18q11.
Identifier: DOID:0070602
Synonyms: autosomal dominant deafness 80; DFNA80; HEARING LOSS, AUTOSOMAL DOMINANT 80
Parent terms: is a autosomal dominant nonsyndromic deafness
Evidence codes: IEA electronic annotation

Associated genes (1):
- greb1l (GREB1 like retinoic acid receptor coactivator): implicated via orthology, IEA based on GREB1L (Hsa)
